Organism: Homo sapiens
Source: Human Phenotype Ontology gene annotations (part 2 of 2)

Genes with this phenotype in their diseases, continued:
- MEG3 (maternally expressed 3): Kagami-Ogata syndrome due to paternal uniparental disomy of chromosome 14 (ORPHA:96334, frequent)
- MEGF8: MEGF8-related Carpenter syndrome (OMIM:614976, 1/5)
- MEOX1: Klippel-Feil syndrome 2, autosomal recessive (OMIM:214300); Isolated Klippel-Feil syndrome (ORPHA:2345, very frequent)
- MESP2: spondylocostal dysostosis 2, autosomal recessive (OMIM:608681); spondylocostal dysostosis 1, autosomal recessive (OMIM:277300, 14/15); Autosomal recessive spondylocostal dysostosis (ORPHA:2311, very frequent)
- MGAT2: MGAT2-congenital disorder of glycosylation (OMIM:212066, 2/3)
- MICU1 (mitochondrial calcium uptake 1): proximal myopathy with extrapyramidal signs (OMIM:615673, 1/13)
- MKKS: Bardet-Biedl syndrome (ORPHA:110, occasional)
- MKS1: Bardet-Biedl syndrome (ORPHA:110, occasional); Meckel syndrome, type 1 (OMIM:249000)
- MRPL12: combined oxidative phosphorylation deficiency 45 (OMIM:618951, 1/1)
- MRPS28: combined oxidative phosphorylation deficiency 47 (OMIM:618958, 1/1)
- MSL3: Basilicata-Akhtar syndrome (OMIM:301032, 3/16)
- MUSK: fetal akinesia deformation sequence 1 (OMIM:208150)
- MYH3: contractures, pterygia, and spondylocarpotarsal fusion syndrome 1A (OMIM:178110, 10/10); contractures, pterygia, and variable skeletal fusions syndrome 1B (OMIM:618469, 6/8); Freeman-Sheldon syndrome (OMIM:193700, 1/1); 2 more
- MYL11 (myosin light chain 11): arthrogryposis, distal, type 1C (OMIM:619110, 2/10)
- MYO18B: Klippel-Feil anomaly-myopathy-facial dysmorphism syndrome (OMIM:616549)
- NAA10: Ogden syndrome (OMIM:300855, 3/8)
- NALCN: congenital contractures of the limbs and face, hypotonia, and developmental delay (OMIM:616266, 10/12); Congenital limbs-face contractures-hypotonia-developmental delay syndrome (ORPHA:562528, frequent); Sheldon-Hall syndrome (ORPHA:1147, frequent)
- NANS: spondyloepimetaphyseal dysplasia, Genevieve type (OMIM:610442)
- NBAS: short stature-optic atrophy-Pelger-Huët anomaly syndrome (OMIM:614800, 30/34)
- NBN: Nijmegen breakage syndrome (ORPHA:647, very frequent)
- NEB: Typical nemaline myopathy (ORPHA:171436, occasional)
- NEK9: NEK9-related lethal skeletal dysplasia (OMIM:617022, 3/3)
- NF1: neurofibromatosis-Noonan syndrome (OMIM:601321)
- NIPBL: Cornelia de Lange syndrome 1 (OMIM:122470, 14/24); Cornelia de Lange syndrome (ORPHA:199, very frequent)
- NKX2-5: Deletion 5q35 syndrome (ORPHA:1627, frequent)
- NKX3-2 (NK3 homeobox 2): spondylo-megaepiphyseal-metaphyseal dysplasia (OMIM:613330, 3/3)
- NLRP1: corneal intraepithelial dyskeratosis-palmoplantar hyperkeratosis-laryngeal dyskeratosis syndrome (OMIM:615225, 1/1)
- NOTCH2: acroosteolysis dominant type (OMIM:102500); Hajdu-Cheney syndrome (ORPHA:955, frequent)
- NOTCH3: lateral meningocele syndrome (OMIM:130720); Lateral meningocele syndrome (ORPHA:2789, frequent)
- NPHP1 (nephrocystin 1): Bardet-Biedl syndrome (ORPHA:110, occasional)
- NR4A2: Developmental delay-language impairment-dopa responsive dystonia-parkinsonism syndrome due to 2q24 microdeletion (ORPHA:1617, very frequent)
- NRAS: Noonan syndrome 6 (OMIM:613224, 2/2)
- NSD1: Deletion 5q35 syndrome (ORPHA:1627, frequent)
- NUP188: sandestig-stefanova syndrome (OMIM:618804, 2/2)
- NUP88: fetal akinesia deformation sequence 4 (OMIM:618393, 1/3)
- NXN: Autosomal recessive Robinow syndrome (ORPHA:1507, occasional)
- OBSL1: 3M syndrome (ORPHA:2616, very frequent); 3M syndrome 2 (OMIM:612921, 5/8)
- OTUD6B: intellectual developmental disorder with dysmorphic facies, seizures, and distal limb anomalies (OMIM:617452, 3/12); Early-onset seizures-distal limb anomalies-facial dysmorphism-global developmental delay syndrome (ORPHA:505237, frequent)
- PAFAH1B1: 17p13.3 microduplication syndrome (ORPHA:217385, frequent)
- PAICS: PHOSPHORIBOSYLAMINOIMIDAZOLE CARBOXYLASE DEFICIENCY (OMIM:619859, 2/2)
- PALB2: Fanconi anemia complementation group N (OMIM:610832, 11/11)
- PAM16: autosomal recessive spondylometaphyseal dysplasia, Megarbane type (OMIM:613320)
- PAN2: developmental delay with variable cardiac and renal congenital anomalies and dysmorphic facies (OMIM:621384, 3/5)
- PGAP1: intellectual disability, autosomal recessive 42 (OMIM:615802, 1/1)
- PGAP2: Hyperphosphatasia-intellectual disability syndrome (ORPHA:247262, occasional)
- PGAP3: Hyperphosphatasia-intellectual disability syndrome (ORPHA:247262, occasional)
- PHGDH: Neu-Laxova syndrome 1 (OMIM:256520, 3/3)
- PIEZO2: Gordon syndrome (OMIM:114300); Marden-Walker syndrome (OMIM:248700)
- PIGA: multiple congenital anomalies-hypotonia-seizures syndrome 2 (OMIM:300868, 1/2)
- PIGL: Hyperphosphatasia-intellectual disability syndrome (ORPHA:247262, occasional)
- PIGN: Fryns syndrome (ORPHA:2059, very frequent); Multiple congenital anomalies-hypotonia-seizures syndrome (ORPHA:280633, occasional)
- PIGO: Hyperphosphatasia-intellectual disability syndrome (ORPHA:247262, occasional)
- PIGV: Hyperphosphatasia-intellectual disability syndrome (ORPHA:247262, occasional)
- PIGW: Hyperphosphatasia-intellectual disability syndrome (ORPHA:247262, occasional)
- PIGY: Hyperphosphatasia-intellectual disability syndrome (ORPHA:247262, occasional); hyperphosphatasia with impaired intellectual development syndrome 6 (OMIM:616809, 1/2)
- PIK3CD: Roifman-Chitayat Syndrome (OMIM:613328)
- PKDCC: rhizomelic limb shortening with dysmorphic features (OMIM:618821, 1/2)
- PLAAT3: lipodystrophy, familial partial, type 9 (OMIM:620683, 2/7)
- PLXNA1: Dworschak-Punetha neurodevelopmental syndrome (OMIM:619955, 1/7)
- POGZ: intellectual disability-microcephaly-strabismus-behavioral abnormalities syndrome (OMIM:616364, 11/20); White-Sutton syndrome (ORPHA:468678, very rare)
- POLE: intrauterine growth retardation, metaphyseal dysplasia, adrenal hypoplasia congenita, genital anomalies, and immunodeficiency (OMIM:618336)
- POLR3A: Wiedemann-Rautenstrauch syndrome (OMIM:264090, 1/3)
- POP1: anauxetic dysplasia 2 (OMIM:617396, occasional)
- POU1F1: Hypothyroidism due to deficient transcription factors involved in pituitary development or function (ORPHA:226307, occasional)
- PPP1CB: Noonan syndrome-like disorder with loose anagen hair 2 (OMIM:617506, 2/5)
- PPP1R15B: Primary microcephaly-mild intellectual disability-young-onset diabetes syndrome (ORPHA:391408, occasional)
- PRMT7: short stature-brachydactyly-obesity-global developmental delay syndrome (OMIM:617157, 1/1); Short stature-brachydactyly-obesity-global developmental delay syndrome (ORPHA:464288, frequent)
- PROP1 (PROP paired-like homeobox 1): Hypothyroidism due to deficient transcription factors involved in pituitary development or function (ORPHA:226307, occasional)
- PSAT1: Neu-Laxova syndrome 2 (OMIM:616038, 11/12); Phosphoserine aminotransferase deficiency, infantile/juvenile form (ORPHA:284417, occasional)
- PSMD12: 17q24.2 microdeletion syndrome (ORPHA:529962, frequent)
- PTBP1: STAD syndrome (OMIM:621495, 1/26)
- PTCH1: Monosomy 9q22.3 syndrome (ORPHA:77301, very frequent)
- PTPN11: LEOPARD syndrome 1 (OMIM:151100); Noonan syndrome 1 (OMIM:163950, 15/29)
- PUF60: Intellectual disability-cardiac anomalies-short stature-joint laxity syndrome (ORPHA:508498, frequent); 8q24.3 microdeletion syndrome (ORPHA:508488, frequent); 8q24.3 microdeletion syndrome (OMIM:615583, 4/6)
- RAB23: RAB23-related Carpenter syndrome (OMIM:201000)
- RAB33B: Smith-McCort dysplasia 2 (OMIM:615222, 4/4)
- RAB5IF: craniofacial dysmorphism, skeletal anomalies, and impaired intellectual development syndrome 2 (OMIM:616994, 1/1)
- RAD21: Cornelia de Lange syndrome (ORPHA:199, very frequent)
- RAF1: LEOPARD syndrome 2 (OMIM:611554); Noonan syndrome 5 (OMIM:611553, 15/32)
- RB1: Monosomy 13q14 syndrome (ORPHA:1587, frequent)
- RDH11: Retinitis pigmentosa-juvenile cataract-short stature-intellectual disability syndrome (ORPHA:436245, frequent)
- RFT1: RFT1-congenital disorder of glycosylation (OMIM:612015, 2/3)
- RFX7: intellectual developmental disorder, autosomal dominant 71, with behavioral abnormalities (OMIM:620330, 1/14)
- RIPK4: Bartsocas-Papas syndrome 1 (OMIM:263650, 3/4)
- RIPPLY2: Autosomal recessive spondylocostal dysostosis (ORPHA:2311, very frequent)
- RIT1: Noonan syndrome 8 (OMIM:615355, 2/4)
- RMRP: Cartilage-hair hypoplasia (ORPHA:175, very frequent); anauxetic dysplasia 1 (OMIM:607095)
- RNU4-2: neurodevelopmental disorder with hypotonia, brain anomalies, distinctive facies, and absent language (OMIM:620851, 1/49)
- RNU4ATAC: microcephalic osteodysplastic primordial dwarfism type I (OMIM:210710, 1/10); Microcephalic osteodysplastic primordial dwarfism types I and III (ORPHA:2636, very frequent)
- ROBO3: Horizontal gaze palsy with progressive scoliosis (ORPHA:2744, frequent)
- ROR2: Autosomal recessive Robinow syndrome (ORPHA:1507, occasional); autosomal recessive Robinow syndrome (OMIM:268310, 14/22)
- RPL11: Diamond-Blackfan anemia (ORPHA:124, occasional)
- RPL15: Diamond-Blackfan anemia (ORPHA:124, occasional)
- RPL18: Diamond-Blackfan anemia (ORPHA:124, occasional)
- RPL26: Diamond-Blackfan anemia (ORPHA:124, occasional)
- RPL27: Diamond-Blackfan anemia (ORPHA:124, occasional)
- RPL31 (ribosomal protein L31): Diamond-Blackfan anemia (ORPHA:124, occasional)
- RPL35: Diamond-Blackfan anemia (ORPHA:124, occasional)
- RPL35A (ribosomal protein L35a): Diamond-Blackfan anemia (ORPHA:124, occasional)
- RPL5: Diamond-Blackfan anemia (ORPHA:124, occasional)
- RPL8: Diamond-Blackfan anemia (ORPHA:124, occasional)
- RPL9: Diamond-Blackfan anemia (ORPHA:124, occasional)
- RPS10: Diamond-Blackfan anemia (ORPHA:124, occasional)
- RPS15A: Diamond-Blackfan anemia (ORPHA:124, occasional)
- RPS17: Diamond-Blackfan anemia (ORPHA:124, occasional)
- RPS19 (ribosomal protein S19): Diamond-Blackfan anemia (ORPHA:124, occasional); Diamond-Blackfan anemia 1 (OMIM:105650)
- RPS20: Diamond-Blackfan anemia (ORPHA:124, occasional)
- RPS24: Diamond-Blackfan anemia (ORPHA:124, occasional)
- RPS26: Diamond-Blackfan anemia (ORPHA:124, occasional)
- RPS27: Diamond-Blackfan anemia (ORPHA:124, occasional)
- RPS28: Diamond-Blackfan anemia (ORPHA:124, occasional)
- RPS29: Diamond-Blackfan anemia (ORPHA:124, occasional)
- RPS7: Diamond-Blackfan anemia (ORPHA:124, occasional)
- RREB1: 22q11.2 deletion syndrome (ORPHA:567, frequent)
- RSPRY1: Progressive spondyloepimetaphyseal dysplasia-short stature-short fourth metatarsals-intellectual disability syndrome (ORPHA:457395, very frequent); progressive spondyloepimetaphyseal dysplasia-short stature-short fourth metatarsals-intellectual disability syndrome (OMIM:616723)
- RTL1: Kagami-Ogata syndrome due to paternal uniparental disomy of chromosome 14 (ORPHA:96334, frequent)
- RYR1: King Denborough syndrome (OMIM:619542, 3/4)
- SALL4 (spalt like transcription factor 4): Duane retraction syndrome (ORPHA:233, occasional)
- SATB2: SATB2-associated syndrome due to a chromosomal rearrangement (ORPHA:251028, occasional)
- SCAPER: Bardet-Biedl syndrome (ORPHA:110, occasional)
- SCLT1: Bardet-Biedl syndrome (ORPHA:110, occasional)
- SCN4A: paramyotonia congenita of Von Eulenburg (OMIM:168300, 1/1); congenital myopathy 22B (OMIM:620369, 1/10)
- SCYL2: arthrogryposis multiplex congenita 4, neurogenic, with agenesis of the corpus callosum (OMIM:618766, 5/6)
- SDCCAG8: Bardet-Biedl syndrome (ORPHA:110, occasional)
- SEC24C: 22q11.2 deletion syndrome (ORPHA:567, frequent)
- SEMA5A: Monosomy 5p syndrome (ORPHA:281, frequent)
- SETBP1 (SET binding protein 1): Schinzel-Giedion midface retraction syndrome (OMIM:269150); Schinzel-Giedion syndrome (ORPHA:798, frequent)
- SETD5: Distal deletion 3p syndrome (ORPHA:1620, occasional)
- SHOC2: Noonan syndrome-like disorder with loose anagen hair 1 (OMIM:607721, 25/38)
- SHOX: SHOX-related short stature (ORPHA:314795, very frequent)
- SLC26A2 (solute carrier family 26 member 2): Atelosteogenesis type II (ORPHA:56304, frequent); atelosteogenesis type II (OMIM:256050); Achondrogenesis type 1B (ORPHA:93298, very frequent)
- SLC2A1: Hereditary cryohydrocytosis with reduced stomatin (ORPHA:168577, occasional)
- SLC35D1: schneckenbecken dysplasia (OMIM:269250); Schneckenbecken dysplasia (ORPHA:3144, very frequent)
- SMAD4: Myhre syndrome (OMIM:139210)
- SMARCAL1: Schimke immuno-osseous dysplasia (ORPHA:1830, occasional); Schimke immuno-osseous dysplasia (OMIM:242900, 1/1)
- SMC1A: Cornelia de Lange syndrome 2 (OMIM:300590); Cornelia de Lange syndrome (ORPHA:199, very frequent)
- SMC3: Cornelia de Lange syndrome 3 (OMIM:610759, 7/16); Cornelia de Lange syndrome (ORPHA:199, very frequent)
- SMPD4: neurodevelopmental disorder with microcephaly, arthrogryposis, and structural brain anomalies (OMIM:618622, 1/21)
- SMS: intellectual developmental disorder, X-linked, syndromic, Snyder-Robinson type (OMIM:309583, 1/2)
- SNRPN: Prader-Willi syndrome due to translocation (ORPHA:177907, occasional)
- SOS1: Noonan syndrome 4 (OMIM:610733, 15/16)
- SOS2: Noonan syndrome 9 (OMIM:616559, 5/5)
- SOX9: Campomelic dysplasia (ORPHA:140, very frequent)
- SPRED1: Legius syndrome (OMIM:611431)
- SPRED2: Noonan syndrome 14 (OMIM:619745, 4/4)
- SRCAP: Floating-Harbor syndrome (ORPHA:2044, frequent); Floating-Harbor syndrome (OMIM:136140)
- SRRM2: intellectual developmental disorder, autosomal dominant 72 (OMIM:620439, 3/22)
- STX16: Pseudohypoparathyroidism type 1B (ORPHA:94089, frequent)
- STXBP1: 9q33.3q34.11 microdeletion syndrome (ORPHA:495818, occasional)
- TAF1: intellectual developmental disorder, X-linked, syndromic 33 (OMIM:300966, 5/11)
- TALDO1: transaldolase deficiency (OMIM:606003)
- TAPT1: complex lethal osteochondrodysplasia (OMIM:616897)
- TBC1D7: Isolated megalencephaly (ORPHA:2477, very frequent)
- TBCK: TBCK-related encephalopathy-severe hypotonia-craniofacial dysmorphism syndrome (ORPHA:488632, very rare); hypotonia, infantile, with psychomotor retardation and characteristic facies 3 (OMIM:616900, 1/13)
- TBL1XR1: Pierpont syndrome (OMIM:602342); Pierpont syndrome (ORPHA:487825, very frequent)
- TBR1: Developmental delay-language impairment-dopa responsive dystonia-parkinsonism syndrome due to 2q24 microdeletion (ORPHA:1617, very frequent)
- TBX1: 22q11.2 deletion syndrome (ORPHA:567, frequent)
- TBX15: pelviscapular dysplasia (OMIM:260660, 2/2); Pelviscapular dysplasia (ORPHA:93333, obligate)
- TBX2 (T-box transcription factor 2): vertebral anomalies and variable endocrine and T-cell dysfunction (OMIM:618223, 1/4)
- TBX5: Holt-Oram syndrome (OMIM:142900, 3/3)
- TBX6: spondylocostal dysostosis 5 (OMIM:122600, occasional); Autosomal recessive spondylocostal dysostosis (ORPHA:2311, very frequent); Autosomal dominant spondylocostal dysostosis (ORPHA:1797, frequent)
- TCF4: Pitt-Hopkins syndrome (OMIM:610954); Pitt-Hopkins syndrome (ORPHA:2896, very frequent)
- TCTN2: Meckel syndrome 8 (OMIM:613885, 1/5)
- TECPR2: hereditary spastic paraplegia 49 (OMIM:615031, 5/5); Hereditary sensory and autonomic neuropathy due to TECPR2 mutation (ORPHA:320385, frequent)
- TFAP2A: branchiooculofacial syndrome (OMIM:113620)
- TGDS: Catel-Manzke syndrome (OMIM:616145, 1/5)
- TIMM50: 3-methylglutaconic aciduria type 9 (OMIM:617698, 1/1)
- TMCO1: craniofacial dysmorphism, skeletal anomalies, and impaired intellectual development 1 (OMIM:213980, 6/11); Cerebrofaciothoracic dysplasia (ORPHA:1394, very frequent)
- TNNI2: Sheldon-Hall syndrome (ORPHA:1147, frequent)
- TNNT3: Sheldon-Hall syndrome (ORPHA:1147, frequent)
- TOR1A: arthrogryposis multiplex congenita 5 (OMIM:618947, 1/1)
- TPM2: Typical nemaline myopathy (ORPHA:171436, occasional); Sheldon-Hall syndrome (ORPHA:1147, frequent)
- TRAF7: cardiac, facial, and digital anomalies with developmental delay (OMIM:618164, 24/42)
- TRAPPC2 (trafficking protein particle complex subunit 2): Spondyloepiphyseal dysplasia tarda (ORPHA:93284, frequent); spondyloepiphyseal dysplasia tarda, X-linked (OMIM:313400)
- TRAPPC9: intellectual developmental disorder, autosomal recessive 13 (OMIM:613192, 2/3)
- TRIM32: Bardet-Biedl syndrome (ORPHA:110, occasional)
- TRIP11: Achondrogenesis type 1A (ORPHA:93299, very frequent); achondrogenesis type IA (OMIM:200600, 1/1)
- TRMT10A: microcephaly, short stature, and impaired glucose metabolism 1 (OMIM:616033, 1/3); Primary microcephaly-mild intellectual disability-young-onset diabetes syndrome (ORPHA:391408, occasional)
- TRPM3: neurodevelopmental disorder with hypotonia, dysmorphic facies, and skeletal anomalies, with or without seizures (OMIM:620224, 1/7)
- TRPV4: autosomal dominant brachyolmia (OMIM:113500); parastremmatic dwarfism (OMIM:168400, 3/3); spondyloepiphyseal dysplasia Maroteaux type (OMIM:184095, 3/4); 1 more
- TSR2: Diamond-Blackfan anemia (ORPHA:124, occasional)
- TTC8: Bardet-Biedl syndrome (ORPHA:110, occasional)
- TUBB: skin creases, congenital symmetric circumferential, 1 (OMIM:156610, 1/3)
- TXNDC15: meckel syndrome 14 (OMIM:619879, 1/1)
- UBE2A: intellectual developmental disorder, X-linked, syndromic, Nascimento type (OMIM:300860, 6/8)
- UFD1: 22q11.2 deletion syndrome (ORPHA:567, frequent)
- UNC80: hypotonia, infantile, with psychomotor retardation and characteristic facies 2 (OMIM:616801)
- VPS33A: mucopolysaccharidosis-plus syndrome (OMIM:617303, 14/15); Mucopolysaccharidosis-like syndrome with congenital heart defects and hematopoietic disorders (ORPHA:505248, occasional)
- VPS35L: 3C syndrome (ORPHA:7, occasional)
- WAC (WW domain containing adaptor with coiled-coil): DeSanto-Shinawi syndrome due to WAC point mutation (OMIM:616708)
- WASHC5: 3C syndrome (ORPHA:7, occasional)
- WDPCP (WD repeat containing planar cell polarity effector): Bardet-Biedl syndrome (ORPHA:110, occasional)
- WDR35: cranioectodermal dysplasia 2 (OMIM:613610, 2/2)
- WNT4: Mayer-Rokitansky-Küster-Hauser syndrome type 2 (ORPHA:2578, very frequent); Müllerian aplasia and hyperandrogenism (ORPHA:247768, occasional)
- WNT5A: autosomal dominant Robinow syndrome 1 (OMIM:180700); Autosomal dominant Robinow syndrome (ORPHA:3107, occasional)
- WNT7A: phocomelia, Schinzel type (OMIM:276820); Phocomelia, Schinzel type (ORPHA:2879, frequent)
- WWOX: developmental and epileptic encephalopathy, 28 (OMIM:616211, 2/20)
- XYLT1: Desbuquois dysplasia 2 (OMIM:615777, 1/7); Desbuquois syndrome (ORPHA:1425, very frequent)
- XYLT2: Spondylo-ocular syndrome (ORPHA:85194, very frequent)
- YWHAE: 17p13.3 microduplication syndrome (ORPHA:217385, frequent)
- ZC4H2: Wieacker-Wolff syndrome, female-restricted (OMIM:301041); Wieacker-Wolff syndrome (OMIM:314580)

Phenotype: Short neck
Diminished length of the neck.
Identifier: HP:0000470
Synonyms: Decreased length of neck
Parent terms: is a Abnormality of the cervical spine; is a Abnormal neck morphology
